Organism: Canis lupus familiaris
Source: Gene Ontology annotations
Aspect: biological process
Evidence codes: IEA electronic annotation

Genes annotated directly (1):
- KLF15 (KLF transcription factor 15): involved in, IEA

GO term: cardiac muscle hypertrophy in response to stress
The physiological enlargement or overgrowth of all or part of the heart muscle due to an increase in size (not length) of individual cardiac muscle fibers, without cell division, as a result of a disturbance in organismal or cellular homeostasis.
Identifier: GO:0014898
Parent terms: is a muscle hypertrophy in response to stress; is a cardiac muscle hypertrophy; is a cardiac muscle adaptation
